GO term: sphingolipid mediated signaling pathway
Species: Rattus norvegicus
Database: Gene Ontology annotations
Description: The series of molecular signals mediated by a sphingolipid.
Identifier: GO:0090520
Synonyms: sphingolipid mediated signal transduction; sphingolipid-mediated signaling pathway
Parent terms: is a signal transduction
Child terms with annotated genes: sphingosine-1-phosphate receptor signaling pathway (16)
Aspect: biological process
Evidence codes: ISO sequence orthology

Genes annotated directly (2):
- Smpd3 (sphingomyelin phosphodiesterase 3): acts upstream of or within, ISO
- Sphk1 (sphingosine kinase 1): acts upstream of or within, ISO

Further genes annotated to more specific terms (15):
Akt1, Ezr, Gpr3, Gpr6, Mfsd2b, Pik3cb, Pik3cg, Rac1, S1pr1, S1pr2, S1pr3, S1pr4, S1pr5, Sphk2, Spns2
